MED7 (mediator complex subunit MED7)
Saccharomyces cerevisiae, TFLink, small- and large-scale evidence

Targets (527):
MIC19, ATP1, RPS13, RPL41B, RPS19B, SND1, SGT2, PCL1, ADP1, HAA1, SKS1, MIT1, RGI2, RPL37A, PNS1, RPL42B, FCF1, TY1A-DR4, RPS9B, AFT1, RPS12, COS111, RPL2B, POL32, ALD6,
ENB1, CSR2, AMD2, ASN2, PFS1, SBA1, PMD1, RMI1, HCM1, RPL11A, RPL17A, RPS4B, HAP1, NUP2, GRX3, IRC13, ADH1, ATG27, GPD1, ERG5, SIS2, MNT3, MSS1, RPS10B, SFT1,
RSM10, MLH2, UTP20, APL4, RPP1B, CTS1, TY1A-A, ERP2, RPL27B, MDV1, CDC14, ZPR1, UBA2, RPL28, ISC10, HSP12, TY1A-LR3, NOT5, RPL17B, RPL39, BOP3, SLU7, RPM2, FBA1, DFR1,
STE6, BCH2, SWI1, AQY1, MRPL3, RPL21B, VEL1, BBP1, COA2, TSR1, HXT1, RPL18A, HOM6, SIP4, RPL35A, RSM26, MON1, RPS21B, TY2B-DR1, TSR4, TY1A-NL1, BUD19, AST1, BDF1, FDO1,
LCL2, CRC1, TY1A-LR4, PSH1, GPH1, TY2B-DR3, RPL16A, KEX1, UTP6, THI20, RPL1B, MIM1, TIM21, ARA2, YGK3, YRF1-5, RPL8B, FAR3, TY4A-J, KAE1, SCP1, PGK1, RPL14A, HMS2, KRE33,
RPI1, PDS5, NMA1, RPL12B, DIA3, SPO24, SKN1, SES1, RPL24B, RPL40A, RPA135, SUA5, GTS1, ECM12, LAG2, RXT3, RPL19B, ERV15, CLB6, SLO1, ADY4, TY1B-DR3, UTP22, KES1, TY1B-GR3,
RPL33B, TMA10, SGO1, TEN1, RGS2, CIT1, FMP48, AAC3, HYM1, RPT2, TY1B-MR1, YCS4, TEM1, ADE16, YTM1, INP2, ERG25, NPR3, ENA1, GUP2, ANP1, RTA1, SER1, CCW14, GIC2,
RAD7, PFK2, CDC26, RKI1, RPL23A, YAP3, CHS7, RPS11B, FTR1, PMA1, RPS29A, GCD6, RPS11A, GCN20, RPS18B, NAB3, PMP1, PMP3, IXR1, RPS27A, YVC1, RPA34, RPC17, OYE3, CBT1,
YKU70, PTK2, GMC1, TY1B-OR, ROX3, SIM1, RPL20B, FAA1, COG2, TY1A-OR, ZTA1, TDA3, VOA1, ENV9, RPL32, TYE7, TY1B-LR3, RAS1, TY1A-ML2, TEF1, GIS4, CCT6, TIF4631, APS2, SEM1,
RPS7A, PRE1, RPL31A, RPS4A, SPO20, CLN1, GPC1, PRY1, RFT1, LDB18, MNL1, PUT1, RSN1, BUR6, CDC42, VPH2, RPS29B, DCD1, RPL6A, MRP13, FAS1, NSR1, RPL25, FSF1, TY1B-NL1,
RPS26B, TY1A-MR1, ARG80, SPT7, RPS18A, RPL34B, RPL41A, KCC4, YRF1-6, TY4B-H, MCM3, CAR2, APS3, RPL24A, PRK1, MIL1, OST5, PTR3, RPS14B, SSM4, VPS73, EXG1, RPS1B, OCA5, FRE8,
NUP192, ATG19, TY2A-F, SRF1, RPS30A, TY1A-PR3, LSM5, GAT2, SNQ2, AIM36, MTC7, TY2B-F, FKS1, RPS23A, RPL13A, SOP4, RPL31B, YRF1-1, TY2A-DR3, DPH6, NDL1, RPL9B, MSP1, SEC10, HKR1,
DUR3, RPL38, DDR2, RPL22B, RPS16B, TY1A-PR1, RPL11B, AIM29, SVP26, GAT1, UGA4, DIF1, FUN19, QDR2, RPL7B, TY1A-DR5, EFB1, TY3B-G, PRP6, RAP1, HIS2, BRP1, TY1B-DR5, SFP1, MRPS35,
TDA1, GEA2, AHP1, TRM12, RPL30, UFO1, SAT4, UBP9, HAS1, RPL42A, PGM1, TOS4, TKL2, MRM2, YOP1, RPS31, URA4, SMT3, TY3A-G, MSN4, CLU1, FRE6, KRE6, PMT7, MDJ1,
VMA6, RPL6B, PEX1, TYW3, BMT5, FRS2, HSP78, RPH1, RPS1A, RPS27B, KTI11, GLD1, MRPL10, NAT3, PPT1, TY1B-ML2, RNH203, SLX8, SNX4, MLP1, TY1A-DR3, RPL36B, RPS10A, SSA1, ECM30,
ATP25, LYS20, RPS8B, RPS17B, DUS3, MET17, LCB3, SRL1, MUD1, RPL12A, PEX25, VMA3, AIM25, FYV1, AAC1, COQ6, ACO2, TIP1, RPL40B, GND2, RPS23B, RPS26A, RPS16A, IES6, REC8,
RPS8A, GAS1, TCM62, RPL16B, PRM8, CDC45, DUR1, GNP1, BUD31, TY1B-ML1, CTO1, TY1B-PR1, SLS1, ISD11, SPO74, IRC15, RNR2, TY1B-PR3, RPS30B, THI4, MNN4, DPB11, PIM1, RML2, RPL27A,
NTC20, RPS2, ASI1, CPA1, DCV1, HXT5, LEU2, FYV6, GID8, TY1A-DR2, RPL35B, MAM3, ERG11, HIT1, WSC4, COG8, EGH1, RAD17, MIP6, DAP1, PDR5, TY1A-GR3, TCB1, RIA1, RPL21A,
RPS0B, TY4A-H, RPL37B, RKR1, MLP2, CAR1, ARO3, GPD2, RPS24A, TY1A-ML1, RPS5, RPS20, RPS0A, GCN4, AST2, RPL20A, FET3, SCW11, POP5, RPS25B, YML6, PHO4, STE23, RPL19A, RPS6A,
RPL26A, AGP1, RPL5, MSH4, ENO1, TY1B-DR4, SEC59, VPS71, TIM13, URA10, BTN2, TGL2, REH1, RPL23B, CIN5, VPS53, PRE2, JJJ2, PAN1, GDI1, TPO1, RPL26B, RHB1, NDE1, PLM2,
TY2A-DR1, TIM10, RPS25A, RPS17A, ARO8, GLY1, CLN2, RPS7B, RPL2A, ERV14, HYP2, RPS6B, POC4, FYV12, EST3, ADA2, ATG31, UGO1, UBI4, RPL13B, SEC7, CLB5, RPS22A, TEC1, CCA1,
MDM38, FPS1
